Gene list: A375
Species: Homo sapiens
Database: Harmonizome dataset GDSC Cell Line Gene Expression Profiles
Set type: cell line
Association: gene-cell line associations by differential expression of gene across cell lines
Measurement: gene expression by microarray

High expression (207):
IL37, ACP3, SSH1, ANKH, MTAP, LRAT, TRPV4, DYNLT3, CDC37, ZFC3H1, RPGR, PARP4, PRKAG1, NFKB1, PFKFB4, BAGE, SLC26A2, RASA3, CEMIP2, UMOD, MINPP1, IL13RA2, OR7E156P, KIAA0753, SLC5A3,
MRPS6, COL19A1, TBX19, STK32B, ERCC4, MOCS3, PRKAR1A, INHBA, EDA2R, S100A13, NPAS2, TGFA, TBC1D19, ASH1L, TAC1, NOX4, RASA2, ATP6V0A4, IMPDH2, ITGB3, SLC24A3, TOPORS, CSPG4, EIF2S3, CHMP5,
LAMA4, CDH19, HIPK3, PCDHA3, IPO8, IFNGR2, CYB5R2, NIT1, MAGEC2, CD96, TRAF1, FCGR2A, ZNF589, HIC1, OSBPL10, SIRPB1, CLIP4, GPATCH2, KCNK7, PFDN2, EFL1, HBP1, CDC37L1, SEC14L4, ITGB8,
ZBTB38, IL24, WDR26, KDM5B, PJA2, HPS5, DCSTAMP, STRA6, ANGPTL3, OBP2A, AMACR, SLC20A1, DHX57, PAFAH2, CSNK1G3, PDE3A, MYH2, PITPNC1, PLAA, MOGAT2, TIPARP, SNRPB2, MASP1, PSME4, ART3,
ADAM30, SMUG1, ZFP69B, MC3R, ACE, SH2B3, RNF41, SOX5, EPHA3, CADM4, SAGE1, CRYGA, RASSF8, B4GALT6, OXNAD1, RPS6KC1, RIC8B, KIAA0040, TTC17, ACHE, RAB11B, SNHG14, CAPN5, RPS6KA3, AKAP11,
EGR2, NDUFAF1, SPRY2, ATP4A, TBC1D8, INE1, SERPIND1, UGGT2, EIF4A1, TNKS2, CSNK1G1, ICAM1, FAM124B, TRHR, RASL12, IKZF4, CD55, SLC6A15, METAP2, PHYHIP, CRBN, HBB, IL1RAPL1, CA6, CAPRIN2,
CRHR2, KDM4C, NR2C2, RB1CC1, PELO, TPTE, APPL2, SARNP, THTPA, MIA, MAGEA4, N4BP2L2-IT2, NOC2L, CAMK2D, DEFA6, MMP16, MEOX2, MIP, INPP5F, SPICE1, ZC3H7A, PLA2G4A, PTCH2, PRRX1, BFSP1,
MELTF, FLT1, PPOX, PUM3, COL9A3, PDCD11, COL11A2, UTP6, PYGB, SMU1, PHLDB1, TLR4, GPR153, USP11, MAGEB4, NFKB2, KHDC4, ACTR3B, FRMD1, LETMD1, PFDN5, EIF4G3, SERPINA3, NIPSNAP3B, EPHX3,
ARCN1, PLA2G7, ST13, NCR3, IK, KLHL21, AKT3

Low expression (132):
GORASP2 SCD5 STIM1 KRT31 CCDC14 TFRC TTC9 POR MARK2 GNRHR GTSE1 FCER1G MAPK8 PEG10 ZNF574 TROAP MKNK2 SIPA1L1 COL1A2 COQ2 ERC1 HSPA14 RBM38 MRPS10 CNPY3
TMEM41B ASAP1-IT1 RAB3IL1 GNB1L RNPEPL1 DKFZP586I1420 RHBDD3 LRRC20 UQCR11 METTL8 RPP21 DEPDC1 RNF4 PTMA NDUFA6 OSGEP GLRX5 RBX1 MERTK PPIG RAC3 MTERF4 ORC1 MAST2 STS
POLR2E MOSPD3 KCNV2 UQCR10 SIVA1 SLC27A2 LIMK2 BRF1 MAPK7 ITGBL1 SGTA MDC1 ZNF710 PACS1 TTK SH2D3A AREG ALDH3B2 BPHL SDAD1 MAX SLC1A2 SPC25 PUDP EIF4EBP2
G0S2 CRKL SUMO3 TBX10 CCND2 DBI DGCR11 NDUFS6 DNAAF11 ADRA1A PLK1 THAP9 BCL2L1 NR5A2 PTGDS FASTKD1 DACH1 BIRC5 DPH2 APOC1 CENPM STIL MAP3K20 STXBP5L LSG1
CHST15 HLA-DQB2 BCL2L11 KLRF1 CALML4 OPRL1 PGRMC2 ABCA7 GRK6 GYPA CAPN15 GMPPA CHRNA10 JPT1 PPFIBP2 HRK CDK5RAP1 OPCML DGKE NUDT15 MLEC PSMD2 TOMM40 CCL27 MYOZ1
AURKA KCNMB3 ABCA12 CHD3 SMARCA5 BMX PUS1
